microRNA set: ferrous iron transmembrane transporter activity (GO:0015093)
Species: Mus musculus
Database: miEAA, GO Annotations indirect mature

microRNAs (37):
- mmu-miR-1187
- mmu-miR-1193-5p
- mmu-miR-124-3p
- mmu-miR-132-3p
- mmu-miR-136-5p
- mmu-miR-15a-5p
- mmu-miR-1839-5p
- mmu-miR-1967
- mmu-miR-212-3p
- mmu-miR-298-5p
- mmu-miR-3082-3p
- mmu-miR-329-3p
- mmu-miR-340-5p
- mmu-miR-34b-5p
- mmu-miR-362-3p
- mmu-miR-362-5p
- mmu-miR-379-5p
- mmu-miR-466a-5p
- mmu-miR-466d-5p
- mmu-miR-466e-5p
- mmu-miR-466f-3p
- mmu-miR-466i-3p
- mmu-miR-466i-5p
- mmu-miR-466k
- mmu-miR-466l-5p
- mmu-miR-466m-3p
- mmu-miR-466n-3p
- mmu-miR-466o-3p
- mmu-miR-466p-5p
- mmu-miR-466q
- mmu-miR-467f
- mmu-miR-500-3p
- mmu-miR-501-3p
- mmu-miR-582-5p
- mmu-miR-669f-3p
- mmu-miR-709
- mmu-miR-804
